Abnormal Brown Adipose Tissue Physiology MP:0011698
Mus musculus, Enrichr library MGI Mammalian Phenotype Level 4 2024

Set type: genes associated with a phenotype
Resource: http://www.informatics.jax.org/

Genes (16):
Acadvl Appl1 Ccny Cebpb Fabp3 Ffar4 Fgf21 Gadd45g Kdm3a Letmd1 Lipe Lpin1 Mcrip2 Plin1 Ripk1 Cd36
